Kinase: OXSR1 (oxidative stress responsive kinase 1)
Organism: Homo sapiens
Source: KEA3, mentha library
Content: binding partners from mentha

Interacting proteins (33):
- MARS1 (methionyl-tRNA synthetase 1)
- CAB39 (calcium binding protein 39)
- BAG6 (BAG cochaperone 6)
- CDK9 (cyclin dependent kinase 9)
- SNW1 (SNW domain containing 1)
- ELAVL1 (ELAV like RNA binding protein 1)
- RELT (RELT TNF receptor)
- PFKP (phosphofructokinase, platelet)
- RNASEH2C (ribonuclease H2 subunit C)
- OARD1 (O-acyl-ADP-ribose deacylase 1)
- APP (amyloid beta precursor protein)
- ICMT (isoprenylcysteine carboxyl methyltransferase)
- RELL1 (RELT like 1)
- HSCB (HscB mitochondrial iron-sulfur cluster cochaperone)
- SLC12A2 (solute carrier family 12 member 2)
- AIFM1 (apoptosis inducing factor mitochondria associated 1)
- SLFN5 (schlafen family member 5)
- SNRNP27 (small nuclear ribonucleoprotein U4/U6.U5 subunit 27)
- TGFBR1 (transforming growth factor beta receptor 1)
- ACAD10 (acyl-CoA dehydrogenase family member 10)
- OXSR1 (oxidative stress responsive kinase 1)
- ANP32A (acidic nuclear phosphoprotein 32 family member A)
- RPL17 (ribosomal protein L17)
- WNK1 (WNK lysine deficient protein kinase 1)
- CDC5L (cell division cycle 5 like)
- FTSJ1 (FtsJ RNA 2'-O-methyltransferase 1)
- RELL2 (RELT like 2)
- FGB (fibrinogen beta chain)
- THUMPD1 (THUMP domain 1 NAT10 acetyltransferase adaptor)
- MAD2L1 (mitotic arrest deficient 2 like 1)
- TGFBR2 (transforming growth factor beta receptor 2)
- WNK4 (WNK lysine deficient protein kinase 4)
- USP5 (ubiquitin specific peptidase 5)
